microRNA set: PBX2
Species: Homo sapiens
Database: miEAA, NPInter mature

microRNAs (45):
- hsa-miR-10b-3p
- hsa-miR-1200
- hsa-miR-1207-3p
- hsa-miR-1271-5p
- hsa-miR-1275
- hsa-miR-149-3p
- hsa-miR-182-3p
- hsa-miR-185-3p
- hsa-miR-1914-3p
- hsa-miR-198
- hsa-miR-203a-3p
- hsa-miR-2110
- hsa-miR-2355-5p
- hsa-miR-300
- hsa-miR-30b-3p
- hsa-miR-3127-5p
- hsa-miR-3144-3p
- hsa-miR-3153
- hsa-miR-3180-3p
- hsa-miR-3184-3p
- hsa-miR-3202
- hsa-miR-326
- hsa-miR-381-3p
- hsa-miR-383-5p
- hsa-miR-423-5p
- hsa-miR-4251
- hsa-miR-4271
- hsa-miR-4286
- hsa-miR-4306
- hsa-miR-4324
- hsa-miR-491-3p
- hsa-miR-505-3p
- hsa-miR-520a-3p
- hsa-miR-525-3p
- hsa-miR-580-3p
- hsa-miR-608
- hsa-miR-654-3p
- hsa-miR-665
- hsa-miR-711
- hsa-miR-744-3p
- hsa-miR-760
- hsa-miR-92a-2-5p
- hsa-miR-939-5p
- hsa-miR-96-3p
- hsa-miR-98-5p
